Organism: Homo sapiens
Source: miEAA, miRPathDB GO Biological process mature

microRNAs (3):
- hsa-miR-877-5p
- hsa-miR-495-3p
- hsa-miR-7-1-3p

microRNA set: skeletal muscle thin filament assembly
